# abnormal cone electrophysiology

Organism: Rattus norvegicus
Source: Rat Genome Database, Mammalian Phenotype annotations

any functional anomaly of light adapted vision mediated by the cones

Genes whose perturbation gives this phenotype (1):
- Cacna1f (calcium voltage-gated channel subunit alpha1 F): PMID:18246026

Identifier: MP:0004022
Synonyms: abnormal photopic response
Parent terms: is a abnormal eye electrophysiology
